Pathway Commons Protein-Protein Interactions
Organism: Homo sapiens
Source: Harmonizome
Protein-protein interactions from low-throughput or high-throughput studies aggregated by Pathway Commons from the following databases: Reactome, NCI Pathways, PhosphoSite, HumanCyc, HPRD, PANTHER, DIP, BioGRID, IntAct, BIND, Transfac, MiRTarBase, Drugbank, Recon X, Comparative Toxicogenomics Database, and KEGG

ELAVL1, HNF4A, NRF1, UBC (SLMO2; slowmo homolog 2 (Drosophila).  (NCBI Entrez Gene Database, 51012))
TGFA, UBC (RHBDF1; rhomboid 5 homolog 1 (Drosophila).  (NCBI Entrez Gene Database, 64285))
STAT5A (ZNF596; zinc finger protein 596.  (NCBI Entrez Gene Database, 169270))
ELAVL1, UBC (MYADM; myeloid-associated differentiation marker.  (NCBI Entrez Gene Database, 91663))
UBC (STEAP1; six transmembrane epithelial antigen of the prostate 1. This gene is predominantly expressed in prostate tissue, and is found to be upregulated in multiple cancer cell lines. The gene product is predicted to be a six-transmembrane protein, and was shown to be a cell surface antigen significantly expressed at cell-cell junctions. [provided by RefSeq, Jul 2008] (NCBI Entrez Gene Database, 26872))
ATN1, UBC (ZNF608; zinc finger protein 608.  (NCBI Entrez Gene Database, 57507))
ERCC3, STRN4 (MSANTD2; Myb/SANT-like DNA-binding domain containing 2.  (NCBI Entrez Gene Database, 79684))
TCF3 (TCF24; transcription factor 24.  (NCBI Entrez Gene Database, 100129654))
GORASP1, GORASP2, NRF1, SEC23A, UBC (TMED3; transmembrane emp24 protein transport domain containing 3.  (NCBI Entrez Gene Database, 23423))
GRB2, GRB7 (LY6G6F; lymphocyte antigen 6 complex, locus G6F. The human G6f protein is a type I transmembrane protein belonging to the immunoglobin (Ig) superfamily, which is comprised of cell-surface proteins involved in the immune system and cellular recognition (de Vet et al., 2003 [PubMed 12852788]).[supplied by OMIM, Mar 2008] (NCBI Entrez Gene Database, 259215))
NRF1, UBC (GFOD2; glucose-fructose oxidoreductase domain containing 2.  (NCBI Entrez Gene Database, 81577))
TCF12 (TCF23; transcription factor 23. The gene encodes a member of the basic helix-loop-helix transcription factor family. Studies of the orthologous gene in mouse have shown the encoded protein does not bind DNA but may negatively regulate other basic helix-loop-helix factors via the formation of a functionally inactive heterodimeric complex. [provided by RefSeq, May 2010] (NCBI Entrez Gene Database, 150921))
NRF1 (SLMO1; slowmo homolog 1 (Drosophila).  (NCBI Entrez Gene Database, 10650))
UBC (OGFOD3; 2-oxoglutarate and iron-dependent oxygenase domain containing 3.  (NCBI Entrez Gene Database, 79701))
PARP2, PRKACA, PRKACB, PRKACG, PRKCA (TNP2; transition protein 2 (during histone to protamine replacement).  (NCBI Entrez Gene Database, 7142))
CCT6A, HERPUD1, TNFRSF14, UBC (IMPA2; inositol(myo)-1(or 4)-monophosphatase 2. This locus encodes an inositol monophosphatase. The encoded protein catalyzes the dephosphoylration of inositol monophosphate and plays an important role in phosphatidylinositol signaling. This locus may be associated with susceptibility to bipolar disorder. [provided by RefSeq, Jan 2011] (NCBI Entrez Gene Database, 3613))
UBC (EMC4; ER membrane protein complex subunit 4.  (NCBI Entrez Gene Database, 51234))
LIG4, NRF1, RPL30, UBC (ZFAND2A; zinc finger, AN1-type domain 2A.  (NCBI Entrez Gene Database, 90637))
HNF4A, LYN (ZNF577; zinc finger protein 577.  (NCBI Entrez Gene Database, 84765))
FBXO6, HNF4A, ONECUT1 (LRIG2; leucine-rich repeats and immunoglobulin-like domains 2.  (NCBI Entrez Gene Database, 9860))
APPBP2, DPAGT1, MDFI, PCDHGC3, UBC (MFSD3; major facilitator superfamily domain containing 3.  (NCBI Entrez Gene Database, 113655))
UBC, UBD (SNAP47; synaptosomal-associated protein, 47kDa.  (NCBI Entrez Gene Database, 116841))
APP, UBC (RNASE11; ribonuclease, RNase A family, 11 (non-active).  (NCBI Entrez Gene Database, 122651))
APBA2 (CLSTN3; calsyntenin 3.  (NCBI Entrez Gene Database, 9746))
ELAVL1 (C1QL1; complement component 1, q subcomponent-like 1.  (NCBI Entrez Gene Database, 10882))
JMJD6, LGR4, RNF43, RSPO1, SUV39H1, ZNRF3 (RSPO2; R-spondin 2. R-spondins (RSPOs), such as RSPO2, are secreted proteins that regulate beta-catenin (CTNNB1; MIM 116806) signaling (Kim et al., 2006 [PubMed 16357527]).[supplied by OMIM, Mar 2008] (NCBI Entrez Gene Database, 340419))
MAGEA11 (FAM156B; family with sequence similarity 156, member B.  (NCBI Entrez Gene Database, 727866))
CTBP1, UBC (LCORL; ligand dependent nuclear receptor corepressor-like. This gene encodes a transcription factor that appears to function in spermatogenesis. Polymorphisms in this gene are associated with measures of skeletal frame size and adult height. Alternative splicing results in multiple transcript variants. [provided by RefSeq, Oct 2009] (NCBI Entrez Gene Database, 254251))
GRHL3 (GRHL1; grainyhead-like 1 (Drosophila). This gene encodes a member of the grainyhead family of transcription factors. The encoded protein can exist as a homodimer or can form heterodimers with sister-of-mammalian grainyhead or brother-of-mammalian grainyhead. This protein functions as a transcription factor during development. [provided by RefSeq, Jun 2009] (NCBI Entrez Gene Database, 29841))
FLNA, MIB1, PIK3R1, UBC (CMIP; c-Maf inducing protein. This gene encodes a c-Maf inducing protein that plays a role in T-cell signaling pathway. Alternatively spliced transcript variants encoding different isoforms have been described for this gene. [provided by RefSeq, Aug 2011] (NCBI Entrez Gene Database, 80790))
